GO term: Mo-molybdopterin cofactor biosynthetic process
Species: Caenorhabditis elegans
Database: Gene Ontology annotations
Description: The chemical reactions and pathways resulting in the formation of the Mo-molybdopterin cofactor, essential for the catalytic activity of some enzymes. The cofactor consists of a mononuclear molybdenum (Mo) ion coordinated by one or two molybdopterin ligands.
Identifier: GO:0006777
Synonyms: Mo-molybdopterin cofactor anabolism; Mo-molybdopterin cofactor biosynthesis; Mo-molybdopterin cofactor formation; Mo-molybdopterin cofactor synthesis; Moco biosynthesis; Moco biosynthetic process
Parent terms: is a Mo-molybdopterin cofactor metabolic process; is a molybdopterin cofactor biosynthetic process
Aspect: biological process
Evidence codes: IBA biological aspect of ancestor; IEA electronic annotation; ISS sequence or structural similarity

Genes annotated directly (9):
- F49H6.5 (GTP 3',8-cyclase): involved in, IEA; IBA
- lin-46 (MoeA N-terminal and linker domain-containing protein): involved in, IBA; IEA
- moc-1 (MoaB/Mog domain-containing protein): involved in, IEA; IBA
- moc-2 (molybdopterin molybdotransferase): involved in, IEA
- moc-3 (Molybdopterin-synthase sulfurtransferase): involved in, ISS; IEA
- moc-5 (GTP 3',8-cyclase): involved in, IEA; ISS; IBA
- moc-6 (Molybdopterin synthase sulfur carrier subunit): involved in, IEA; ISS; IBA
- mocs-1 (Molybdenum cofactor sulfurase): involved in, IEA; ISS
- nmrk-1 (Molybdopterin synthase catalytic subunit): involved in, IEA
